pre-mRNA intronic binding
Caenorhabditis elegans, Gene Ontology annotations

Binding to an intronic sequence of a pre-messenger RNA (pre-mRNA).

Identifier: GO:0097157
Synonyms: pre-messenger RNA intronic binding; pre-mRNA intron binding
Parent terms: is a pre-mRNA binding
Aspect: molecular function
Evidence codes: IDA direct assay; IPI physical interaction

Genes annotated directly (3):
- asd-2 (K Homology domain-containing protein;RNA-binding protein asd-2): enables, IPI with unc-60 PMID:23071450
- fox-1 (Sex determination protein fox-1): enables, IDA PMID:33372658
- sup-12 (RRM domain-containing protein): enables, IPI with unc-60 PMID:23071450
